Gene list: Receptors, Tumor Necrosis Factor
Species: Homo sapiens
Database: Enrichr library PhenGenI Association 2021
Set type: genes mapped to variants associated with a trait
Resource: https://www.ncbi.nlm.nih.gov/gap/phegeni

Genes (125):
- ACTG1P14 (actin gamma 1 pseudogene 14)
- ADAM21P1 (ADAM metallopeptidase domain 21 pseudogene 1)
- ADAMTS17 (ADAM metallopeptidase with thrombospondin type 1 motif 17)
- AGMO (alkylglycerol monooxygenase)
- ALK (ALK receptor tyrosine kinase)
- APCDD1L-DT (APCDD1L divergent transcript)
- ATG5 (autophagy related 5)
- ATP8A2 (ATPase phospholipid transporting 8A2)
- BTF3P7 (basic transcription factor 3 pseudogene 7)
- CBLN2 (cerebellin 2 precursor)
- CER1 (cerberus 1, DAN family BMP antagonist)
- CFAP77 (cilia and flagella associated protein 77)
- CICP17 (capicua transcriptional repressor pseudogene 17)
- COL24A1 (collagen type XXIV alpha 1 chain)
- CTIF (cap binding complex dependent translation initiation factor)
- CYB5AP5 (cytochrome b5 type A pseudogene 5)
- CYFIP2 (cytoplasmic FMR1 interacting protein 2)
- DCTN6 (dynactin subunit 6)
- DGKG (diacylglycerol kinase gamma)
- DLEU1 (deleted in lymphocytic leukemia 1)
- DNAJB5 (DnaJ heat shock protein family (Hsp40) member B5)
- EPHA4 (EPH receptor A4)
- ERBB4 (erb-b2 receptor tyrosine kinase 4)
- FABP5 (fatty acid binding protein 5)
- FAM32EP (family with sequence similarity 32 member E, pseudogene)
- FREM1 (FRAS1 related extracellular matrix 1)
- GPC5 (glypican 5)
- GRXCR1 (glutaredoxin and cysteine rich domain containing 1)
- GTSCR1 (Gilles de la Tourette syndrome chromosome region, candidate 1)
- HMGB3P14 (high mobility group box 3 pseudogene 14)
- HMGB3P18 (high mobility group box 3 pseudogene 18)
- HMGN2P37 (high mobility group nucleosomal binding domain 2 pseudogene 37)
- HNRNPA1P38 (heterogeneous nuclear ribonucleoprotein A1 pseudogene 38)
- HTR1B (5-hydroxytryptamine receptor 1B)
- IMPG1 (interphotoreceptor matrix proteoglycan 1)
- IRAK1BP1 (interleukin 1 receptor associated kinase 1 binding protein 1)
- LINC00861 (long independently transcribed non-coding RNA 861)
- LINC00939 (long independently transcribed non-coding RNA 939)
- LINC00992 (long independently transcribed non-coding RNA 992)
- LINC01933 (long independently transcribed non-coding RNA 1933)
- LOC101927351
- LOC101927854
- LOC101927872 (uncharacterized LOC101927872)
- LOC101928046 (uncharacterized LOC101928046)
- LOC285692
- LOC399886
- LY86 (lymphocyte antigen 86)
- MBL2 (mannose binding lectin 2)
- MBOAT4 (membrane bound ghrelin O-acyltransferase MBOAT4)
- MBP (myelin basic protein)
- MC4R (melanocortin 4 receptor)
- MED17 (mediator complex subunit 17)
- MEI4 (meiotic double-stranded break formation protein 4)
- MIR1302-7 (microRNA 1302-7)
- MIR3688-2 (microRNA 3688-2)
- MIR4268 (microRNA 4268)
- MIR4303 (microRNA 4303)
- MIR4447 (microRNA 4447)
- MIR4495 (microRNA 4495)
- MIR548AG1 (microRNA 548ag-1)
- MOCS3P1 (molybdenum cofactor synthesis 3 pseudogene 1)
- MRPS5P4 (mitochondrial ribosomal protein S5 pseudogene 4)
- MYO16 (myosin XVI)
- NCOA1 (nuclear receptor coactivator 1)
- NKAIN2 (sodium/potassium transporting ATPase interacting 2)
- NLGN4X (neuroligin 4 X-linked)
- NMUR2 (neuromedin U receptor 2)
- NOVA1 (NOVA alternative splicing regulator 1)
- PA2G4P2 (proliferation-associated 2G4 pseudogene 2)
- PCA3 (prostate cancer associated 3)
- PCDH10 (protocadherin 10)
- PGBD3P2 (piggyBac transposable element derived 3 pseudogene 2)
- PICSAR (P38 inhibited cutaneous squamous cell carcinoma associated lincRNA)
- PID1 (phosphotyrosine interaction domain containing 1)
- PLAC9 (placenta associated 9)
- PMP2 (peripheral myelin protein 2)
- POM121L12 (POM121 transmembrane nucleoporin like 12)
- PPFIBP1 (PPFIB scaffold protein 1)
- PRDM1 (PR/SET domain 1)
- PRKN (parkin RBR E3 ubiquitin protein ligase)
- PRUNE2 (prune homolog 2 with BCH domain)
- PTPRT (protein tyrosine phosphatase receptor type T)
- RAD51B (RAD51 paralog B)
- RAVER2 (ribonucleoprotein, PTB binding 2)
- RBL2 (RB transcriptional corepressor like 2)
- RGS2 (regulator of G protein signaling 2)
- RGS2-AS1 (RSG2 antisense RNA 1)
- RNU1-18P (RNA, U1 small nuclear 18, pseudogene)
- RNU105C (RNA, U105C small nucleolar)
- RPL10AP3 (ribosomal protein L10a pseudogene 3)
- RPL17P19 (ribosomal protein L17 pseudogene 19)
- RPL21P59 (ribosomal protein L21 pseudogene 59)
- RPL21P80 (ribosomal protein L21 pseudogene 80)
- RPL24P9 (RPL24 pseudogene 9)
- RPL36AP13 (ribosomal protein L36a pseudogene 13)
- RPL39P5 (ribosomal protein L39 pseudogene 5)
- RPL4P5 (ribosomal protein L4 pseudogene 5)
- RPL7 (ribosomal protein L7)
- RPL7P20 (ribosomal protein L7 pseudogene 20)
- RPS14P7 (ribosomal protein S14 pseudogene 7)
- RPS26P24 (ribosomal protein S26 pseudogene 24)
- SAP30BP (SAP30 binding protein)
- SBSPON (somatomedin B and thrombospondin type 1 domain containing)
- SCTR (secretin receptor)
- SLC7A11 (solute carrier family 7 member 11)
- SLC7A11-AS1 (SLC7A11 antisense RNA 1)
- SLC8A3 (solute carrier family 8 member A3)
- SNRPEP8 (SNRPE pseudogene 8)
- SOX17 (SRY-box transcription factor 17)
- SOX5 (SRY-box transcription factor 5)
- SPATA31G1 (SPATA31 subfamily G member 1)
- SPTLC3 (serine palmitoyltransferase long chain base subunit 3)
- SRIP1 (sorcin pseudogene 1)
- SSR4P1 (signal sequence receptor subunit 4 pseudogene 1)
- SYT16 (synaptotagmin 16)
- TEX30 (testis expressed 30)
- THRB (thyroid hormone receptor beta)
- TRIB1 (tribbles pseudokinase 1)
- TRRAP (transformation/transcription domain associated protein)
- TUSC7 (tumor suppressor candidate 7)
- UBL5P1 (ubiquitin like 5 pseudogene 1)
- WDR87 (WD repeat domain 87)
- ZNF101P2 (zinc finger protein 101 pseudogene 2)
- ZNF573 (zinc finger protein 573)
- ZNF665 (zinc finger protein 665)
